SIRT6 (Homo sapiens): relations recorded in curated interaction databases

SIRT6 interacts with AAAS (BioGRID) [PMID 34244565]; AARSD1 (IntAct) [PMID 25036637]; AATF (BioGRID) [PMID 34244565]; ABCD3 (BioGRID) [PMID 34244565]; ABCF1 (BioGRID) [PMID 34244565]; ABCF2 (BioGRID) [PMID 22939629, 34244565]; ABCF3 (BioGRID) [PMID 33961781]; ABT1 (BioGRID) [PMID 34244565]; ACACA (BioGRID) [PMID 34244565]; ACLY (BioGRID) [PMID 24169447]; ACTL6A (BioGRID) [PMID 34244565]; ACTN1 (BioGRID) [PMID 24169447]; ACTR6 (BioGRID) [PMID 34244565]; ADAR (BioGRID) [PMID 34244565]; ADNP (BioGRID) [PMID 34244565]; AFG2A (BioGRID) [PMID 34244565]; AFG2B (BioGRID) [PMID 34244565]; AGPS (BioGRID) [PMID 34244565]; AHR (IntAct/BioGRID) [PMID 28514442]; AIFM1 (BioGRID) [PMID 34244565]; AKAP8 (BioGRID) [PMID 34244565]; AKAP8L (BioGRID) [PMID 34244565]; AKT1 (BioGRID) [PMID 25074979]; AMBRA1 (BioGRID) [PMID 34244565]; AMOT (BioGRID) [PMID 34244565].
SIRT6 interacts with ANAPC1 (BioGRID) [PMID 24169447, 34244565]; ANAPC15 (IntAct/BioGRID) [PMID 26496610]; ANAPC4 (BioGRID) [PMID 34244565]; ANAPC5 (BioGRID) [PMID 34244565]; ANAPC7 (BioGRID) [PMID 24169447]; ANKRD17 (BioGRID) [PMID 34244565]; ANKS1A (BioGRID) [PMID 33961781]; ANXA2 (BioGRID) [PMID 24169447]; APC (BioGRID) [PMID 34244565]; APEX1 (BioGRID) [PMID 26063178]; AQR (BioGRID) [PMID 34244565]; ARHGAP22 (IntAct/BioGRID) [PMID 28514442, 33961781]; ARHGEF2 (BioGRID) [PMID 34244565]; ARID1A (BioGRID) [PMID 34244565]; ARID1B (BioGRID) [PMID 34244565]; ARID2 (BioGRID) [PMID 34244565]; ASCC2 (BioGRID) [PMID 34244565]; ASCC3 (BioGRID) [PMID 34244565]; ASH2L (BioGRID) [PMID 34244565]; ATF1 (BioGRID) [PMID 34244565]; ATRX (BioGRID) [PMID 34244565]; ATXN2L (BioGRID) [PMID 34244565]; BAG6 (IntAct/BioGRID) [PMID 26496610]; BCLAF1 (BioGRID) [PMID 34244565]; BCOR (IntAct/BioGRID) [PMID 28514442].
SIRT6 interacts with BLM (BioGRID) [PMID 34244565]; BOP1 (BioGRID) [PMID 34244565]; BRD4 (BioGRID) [PMID 32416067]; BRD7 (BioGRID) [PMID 34244565]; BRIX1 (BioGRID) [PMID 34244565]; C1QBP (BioGRID) [PMID 34244565]; C2CD5 (BioGRID) [PMID 34244565]; CACYBP (BioGRID) [PMID 34244565]; CAD (BioGRID) [PMID 34244565]; CAMK2G (BioGRID) [PMID 33961781]; CAMSAP1 (BioGRID) [PMID 34244565]; CAPRIN1 (BioGRID) [PMID 24169447, 34244565]; CAPZA1 (BioGRID) [PMID 24169447]; CAPZB (BioGRID) [PMID 24169447]; CBX3 (BioGRID) [PMID 34244565]; CCAR2 (BioGRID) [PMID 24169447]; CCDC124 (BioGRID) [PMID 34244565]; CCDC6 (BioGRID) [PMID 34244565]; CCDC8 (BioGRID) [PMID 34244565]; CCNDBP1 (BioGRID) [PMID 17131381]; CCSER2 (BioGRID) [PMID 34244565]; CCT5 (BioGRID) [PMID 24169447]; CCT7 (BioGRID) [PMID 34244565]; CCT8 (BioGRID) [PMID 24169447]; CDC16 (BioGRID) [PMID 34244565].
SIRT6 interacts with CDC20 (BioGRID) [PMID 34244565]; CDC23 (BioGRID) [PMID 34244565]; CDC27 (BioGRID) [PMID 24169447, 34244565]; CDCA2 (BioGRID) [PMID 34244565]; CDH1 (BioGRID) [PMID 34244565]; CDK1 (BioGRID) [PMID 34244565]; CDK11B (BioGRID) [PMID 34244565]; CDKN1B (BioGRID) [PMID 27794562]; CEBPZ (BioGRID) [PMID 34244565]; CELSR1 (IntAct/BioGRID) [PMID 28514442]; CELSR2 (IntAct/BioGRID) [PMID 28514442]; CELSR3 (IntAct/BioGRID) [PMID 28514442]; CENPA (IntAct/DIP) [PMID 27043296]; CEP131 (IntAct/BioGRID) [PMID 28514442]; CEP170 (BioGRID) [PMID 34244565]; CHD3 (IntAct/BioGRID/HPRD) [PMID 16169070, 21900206]; CHD4 (BioGRID) [PMID 24169447, 31970415, 34244565]; CHD8 (BioGRID) [PMID 34244565]; CHTF18 (BioGRID) [PMID 34244565]; CLP1 (BioGRID) [PMID 34244565]; CLPB (BioGRID) [PMID 34244565]; CLTC (BioGRID) [PMID 34244565]; CORO1B (BioGRID) [PMID 24169447]; CSNK2A2 (BioGRID) [PMID 34244565]; CSNK2B (BioGRID) [PMID 34244565].
SIRT6 interacts with CTNNB1 (BioGRID) [PMID 34244565]; CTNND1 (BioGRID) [PMID 34244565]; CTR9 (BioGRID) [PMID 34244565]; CTTN (BioGRID) [PMID 34244565]; DAXX (BioGRID) [PMID 34244565]; DDB1 (BioGRID) [PMID 24169447]; DDB2 (BioGRID) [PMID 32789493]; DDX18 (BioGRID) [PMID 34244565]; DDX27 (BioGRID) [PMID 34244565]; DDX31 (BioGRID) [PMID 34244565]; DDX39B (BioGRID) [PMID 34244565]; DDX3X (BioGRID) [PMID 34244565]; DDX47 (BioGRID) [PMID 34244565]; DDX50 (BioGRID) [PMID 34244565]; DDX54 (BioGRID) [PMID 34244565]; DDX55 (BioGRID) [PMID 34244565]; DDX56 (BioGRID) [PMID 34244565]; DDX59 (BioGRID) [PMID 34244565]; DDX6 (BioGRID) [PMID 34244565]; DHFR (BioGRID) [PMID 33961781]; DHX29 (BioGRID) [PMID 34244565]; DHX30 (BioGRID) [PMID 34244565]; DHX35 (BioGRID) [PMID 34244565]; DHX38 (BioGRID) [PMID 34244565]; DHX9 (BioGRID) [PMID 34244565].
SIRT6 interacts with DICER1 (BioGRID) [PMID 34244565]; DKC1 (BioGRID) [PMID 34244565]; DMAP1 (BioGRID) [PMID 34244565]; DNAJC10 (BioGRID) [PMID 34244565]; DNAJC9 (BioGRID) [PMID 34244565]; DNTTIP2 (BioGRID) [PMID 34244565]; DOCK11 (BioGRID) [PMID 34244565]; DRG1 (BioGRID) [PMID 34244565]; DSP (BioGRID) [PMID 24169447]; DVL2 (BioGRID) [PMID 34244565]; DYNC2I1 (IntAct/BioGRID) [PMID 28514442]; DYNLL1 (BioGRID) [PMID 34244565]; DYRK1A (BioGRID) [PMID 34244565]; EDEM1 (BioGRID) [PMID 33961781]; EEF1A1 (BioGRID) [PMID 24169447]; EEF1G (BioGRID) [PMID 24169447]; EEF2 (BioGRID) [PMID 24169447]; EFTUD2 (BioGRID) [PMID 24169447]; EHMT1 (IntAct/BioGRID) [PMID 28514442]; EHMT2 (IntAct/BioGRID) [PMID 28514442]; EIF2AK3 (BioGRID) [PMID 34244565]; ELF5 (IntAct/BioGRID/HPRD) [PMID 16189514, 33742100]; ELP1 (BioGRID) [PMID 34244565]; EMC2 (IntAct/BioGRID) [PMID 26496610]; EP400 (BioGRID) [PMID 34244565].
SIRT6 interacts with ERCC1 (BioGRID) [PMID 34244565]; ERCC3 (BioGRID) [PMID 34244565]; ERCC4 (BioGRID) [PMID 34244565]; ESF1 (BioGRID) [PMID 34244565]; ESPL1 (BioGRID) [PMID 34244565]; ESYT1 (BioGRID) [PMID 34244565]; EXOSC10 (BioGRID) [PMID 34244565]; EXOSC3 (BioGRID) [PMID 34244565]; EXOSC7 (BioGRID) [PMID 34244565]; EXOSC9 (BioGRID) [PMID 34244565]; FAF1 (IntAct/BioGRID) [PMID 21900206]; FANCA (BioGRID) [PMID 28215707]; FAT1 (IntAct/BioGRID) [PMID 28514442]; FAT3 (IntAct/BioGRID) [PMID 28514442]; FAT4 (IntAct/BioGRID) [PMID 28514442]; FBL (BioGRID) [PMID 34244565]; FBRS (BioGRID) [PMID 34244565]; FIP1L1 (BioGRID) [PMID 34244565]; FKBPL (IntAct) [PMID 25036637]; FLNA (BioGRID) [PMID 24169447]; FLNB (BioGRID) [PMID 24169447]; FMR1 (BioGRID) [PMID 34244565]; FNBP4 (BioGRID) [PMID 34244565]; FOXK2 (BioGRID) [PMID 33961781]; FOXO3 (BioGRID) [PMID 30542728].
SIRT6 interacts with FTSJ1 (IntAct/BioGRID) [PMID 26496610]; FTSJ3 (BioGRID) [PMID 34244565]; FUS (BioGRID) [PMID 34244565]; FXR1 (BioGRID) [PMID 34244565]; FXR2 (BioGRID) [PMID 34244565]; FYCO1 (BioGRID) [PMID 33961781, 34244565]; G3BP1 (BioGRID) [PMID 24169447, 33961781, 34244565]; G3BP2 (BioGRID) [PMID 34244565]; GAPDH (BioGRID) [PMID 24169447]; GAPVD1 (BioGRID) [PMID 34244565]; GATAD2B (BioGRID) [PMID 24169447]; GEMIN5 (BioGRID) [PMID 34244565]; GFPT1 (BioGRID) [PMID 26186194, 33961781, 34244565]; GFPT2 (BioGRID) [PMID 26186194, 33961781, 34244565]; GIT1 (BioGRID) [PMID 34244565]; GNL2 (BioGRID) [PMID 34244565]; GPATCH1 (BioGRID) [PMID 34244565]; GPATCH2 (BioGRID) [PMID 34244565]; GPATCH8 (BioGRID) [PMID 34244565]; GPBP1 (BioGRID) [PMID 34244565]; GTF2H2 (BioGRID) [PMID 34244565]; GTF2H2C (BioGRID) [PMID 34244565]; GTF2H2C_2 (BioGRID) [PMID 34244565]; GTF2H3 (BioGRID) [PMID 34244565]; GTF2H4 (BioGRID) [PMID 34244565].
SIRT6 interacts with GTF2I (BioGRID) [PMID 24169447, 34244565]; GTF3C1 (BioGRID) [PMID 34244565]; GTF3C2 (BioGRID) [PMID 34244565]; GTF3C3 (BioGRID) [PMID 34244565]; GTF3C4 (BioGRID) [PMID 34244565]; GTPBP4 (BioGRID) [PMID 34244565]; H2AC11 (BioGRID) [PMID 26186194, 33961781]; H2AC12 (BioGRID) [PMID 34244565]; H2AC13 (BioGRID) [PMID 26186194, 33961781]; H2AC15 (BioGRID) [PMID 26186194, 33961781]; H2AC16 (BioGRID) [PMID 26186194, 33961781]; H2AC17 (BioGRID) [PMID 26186194, 33961781]; H2AC20 (BioGRID) [PMID 33961781]; H2AC21 (BioGRID) [PMID 26186194, 33961781, 34244565]; H2AC4 (BioGRID) [PMID 34244565]; H2AC8 (BioGRID) [PMID 34244565]; H2AZ1 (BioGRID) [PMID 33961781]; H2BC12 (BioGRID) [PMID 34244565]; H2BC17 (BioGRID) [PMID 33961781]; H2BC5 (BioGRID) [PMID 33961781]; H3-7 (BioGRID) [PMID 33961781]; H3C1 (BioGRID) [PMID 34750509]; H3C10 (BioGRID) [PMID 34750509]; H3C11 (BioGRID) [PMID 34750509]; H3C12 (BioGRID) [PMID 34750509].
SIRT6 interacts with H3C2 (BioGRID) [PMID 34750509]; H3C3 (BioGRID) [PMID 34750509]; H3C4 (BioGRID) [PMID 34750509]; H3C6 (BioGRID) [PMID 34750509]; H3C7 (BioGRID) [PMID 34750509]; H3C8 (BioGRID) [PMID 34750509]; H4C1 (BioGRID) [PMID 33961781, 34244565]; H4C11 (BioGRID) [PMID 33961781, 34244565]; H4C12 (BioGRID) [PMID 33961781, 34244565]; H4C13 (BioGRID) [PMID 33961781, 34244565]; H4C14 (BioGRID) [PMID 33961781, 34244565]; H4C15 (BioGRID) [PMID 33961781, 34244565]; H4C16 (BioGRID) [PMID 33961781, 34244565]; H4C2 (BioGRID) [PMID 33961781, 34244565]; H4C3 (BioGRID) [PMID 33961781, 34244565]; H4C4 (BioGRID) [PMID 33961781, 34244565]; H4C5 (BioGRID) [PMID 33961781, 34244565]; H4C6 (BioGRID) [PMID 33961781, 34244565]; H4C8 (BioGRID) [PMID 33961781, 34244565]; H4C9 (BioGRID) [PMID 33961781, 34244565]; HASPIN (IntAct/BioGRID) [PMID 28514442, 34244565]; HBS1L (BioGRID) [PMID 34244565]; HDAC1 (BioGRID) [PMID 24169447]; HDAC2 (BioGRID) [PMID 24169447]; HDAC3 (IntAct/BioGRID) [PMID 28514442].
SIRT6 interacts with HECTD1 (BioGRID) [PMID 34244565]; HECTD4 (BioGRID) [PMID 34244565]; HERC2 (BioGRID) [PMID 34244565]; HIF1A (BioGRID) [PMID 33436551]; HNRNPF (BioGRID) [PMID 34244565]; HNRNPH1 (BioGRID) [PMID 24169447, 34244565]; HNRNPH2 (BioGRID) [PMID 34244565]; HNRNPK (BioGRID) [PMID 24169447]; HNRNPM (BioGRID) [PMID 34244565]; HNRNPUL1 (BioGRID) [PMID 34244565]; HNRNPUL2 (BioGRID) [PMID 34244565]; HPS3 (IntAct/BioGRID) [PMID 28514442]; HSF2 (IntAct) [PMID 25036637]; HSPA1L (BioGRID) [PMID 24169447]; HSPA2 (BioGRID) [PMID 24169447]; HSPA4 (BioGRID) [PMID 34244565]; HSPA4L (BioGRID) [PMID 34244565]; HSPA8 (BioGRID) [PMID 24169447]; HUS1 (BioGRID) [PMID 26063178]; HUWE1 (BioGRID) [PMID 34244565]; ILF3 (BioGRID) [PMID 34244565]; IMP3 (BioGRID) [PMID 34244565]; IMP4 (BioGRID) [PMID 34244565]; IMPDH2 (BioGRID) [PMID 24169447]; IQCB1 (IntAct/BioGRID) [PMID 28514442].
SIRT6 interacts with IQGAP3 (IntAct/BioGRID) [PMID 28514442]; IRF2BP2 (BioGRID) [PMID 26186194, 33961781]; IRS4 (BioGRID) [PMID 34244565]; ITPR1 (BioGRID) [PMID 34244565]; ITPR2 (BioGRID) [PMID 34244565]; ITPR3 (BioGRID) [PMID 34244565]; KDM1A (BioGRID) [PMID 34244565]; KIAA0232 (IntAct/BioGRID) [PMID 28514442]; KIF20A (BioGRID) [PMID 34244565]; KIF23 (BioGRID) [PMID 34244565]; KIF2A (BioGRID) [PMID 34244565]; KIF4A (BioGRID) [PMID 24169447]; KPNA1 (BioGRID) [PMID 34244565]; KPNA2 (BioGRID) [PMID 34244565]; KPNA6 (BioGRID) [PMID 34244565]; KRT3 (BioGRID) [PMID 24169447]; LARP1 (BioGRID) [PMID 34244565]; LARP4 (BioGRID) [PMID 34244565]; LARP4B (BioGRID) [PMID 34244565]; LARP7 (BioGRID) [PMID 24169447]; LAS1L (BioGRID) [PMID 34244565]; LEMD3 (BioGRID) [PMID 34244565]; LENG8 (BioGRID) [PMID 34244565]; LMNA (BioGRID) [PMID 24169447, 30419336, 34244565]; LMTK2 (BioGRID) [PMID 34244565].
SIRT6 interacts with LRCH2 (BioGRID) [PMID 34244565]; LRCH3 (BioGRID) [PMID 34244565]; LSG1 (BioGRID) [PMID 34244565]; LSM12 (BioGRID) [PMID 34244565]; MACROH2A1 (BioGRID) [PMID 26186194, 33961781]; MAGED2 (BioGRID) [PMID 34244565]; MAP2K3 (BioGRID) [PMID 33961781]; MAP3K4 (BioGRID) [PMID 34244565]; MAP7D2 (IntAct/BioGRID) [PMID 28514442]; MAPK3 (IntAct/BioGRID) [PMID 26496610]; MATR3 (BioGRID) [PMID 24169447]; MCM2 (BioGRID) [PMID 33961781, 34244565]; MCM3 (BioGRID) [PMID 34244565]; MCM4 (BioGRID) [PMID 34244565]; MCM5 (BioGRID) [PMID 34244565]; MCM6 (BioGRID) [PMID 34244565]; MCM7 (BioGRID) [PMID 34244565]; MDC1 (BioGRID) [PMID 34244565]; MDM2 (IntAct/BioGRID) [PMID 25074979, 28196907, 28514442]; MED1 (BioGRID) [PMID 34244565]; MED12 (IntAct/BioGRID) [PMID 26496610]; MED14 (BioGRID) [PMID 34244565]; MED16 (BioGRID) [PMID 34244565]; MED17 (BioGRID) [PMID 34244565]; MED23 (BioGRID) [PMID 34244565].
SIRT6 interacts with MED27 (BioGRID) [PMID 34244565]; METTL1 (BioGRID) [PMID 34244565]; METTL3 (IntAct/BioGRID) [PMID 28514442]; MIA3 (BioGRID) [PMID 34244565]; MIOS (BioGRID) [PMID 34244565]; MKI67 (BioGRID) [PMID 34244565]; MKRN2 (BioGRID) [PMID 32460013]; MLF1 (IntAct) [PMID 25036637]; MLF2 (IntAct) [PMID 25036637]; MMS19 (BioGRID) [PMID 34244565]; MNAT1 (IntAct/BioGRID) [PMID 28514442]; MOV10 (BioGRID) [PMID 34244565]; MPHOSPH10 (BioGRID) [PMID 34244565]; MPRIP (BioGRID) [PMID 34244565]; MRPS26 (BioGRID) [PMID 34244565]; MSH2 (BioGRID) [PMID 24169447]; MSH6 (BioGRID) [PMID 24169447, 34244565]; MTA2 (BioGRID) [PMID 24169447]; MTCL2 (BioGRID) [PMID 34244565]; MTREX (BioGRID) [PMID 34244565]; MUTYH (BioGRID) [PMID 26063178]; MYBBP1A (BioGRID) [PMID 23240041, 34244565]; MYC (IntAct) [PMID 23217706]; MYCBP2 (BioGRID) [PMID 34244565]; MYEF2 (BioGRID) [PMID 34244565].
SIRT6 interacts with MYH14 (BioGRID) [PMID 34244565]; MYH7 (IntAct/BioGRID) [PMID 26496610]; N4BP2L2 (IntAct/BioGRID) [PMID 28514442]; NAT10 (BioGRID) [PMID 34244565]; NCAPD2 (BioGRID) [PMID 24169447, 33961781]; NCL (BioGRID) [PMID 34244565]; NF1 (BioGRID) [PMID 34244565]; NIFK (BioGRID) [PMID 34244565]; NIP7 (BioGRID) [PMID 34244565]; NISCH (BioGRID) [PMID 34244565]; NKRF (BioGRID) [PMID 34244565]; NKTR (BioGRID) [PMID 34244565]; NLRP2 (BioGRID) [PMID 33961781]; NOC2L (BioGRID) [PMID 34244565]; NOC3L (BioGRID) [PMID 34244565]; NOL6 (BioGRID) [PMID 34244565]; NOP2 (BioGRID) [PMID 34244565]; NPM1 (BioGRID) [PMID 24169447, 34244565]; NQO1 (BioGRID) [PMID 31842909]; NR0B2 (BioGRID) [PMID 20375098]; NSMCE4A (IntAct/BioGRID) [PMID 28514442]; NSUN2 (BioGRID) [PMID 34244565]; NUDCD1 (IntAct) [PMID 29021621]; NUFIP2 (BioGRID) [PMID 34244565]; NUMA1 (BioGRID) [PMID 34244565].
SIRT6 interacts with NUP107 (BioGRID) [PMID 34244565]; NUP133 (BioGRID) [PMID 34244565]; NUP153 (BioGRID) [PMID 34244565]; NUP155 (BioGRID) [PMID 34244565]; NUP160 (BioGRID) [PMID 34244565]; NUP188 (BioGRID) [PMID 34244565]; NUP205 (BioGRID) [PMID 34244565]; NUP210 (BioGRID) [PMID 34244565]; NUP214 (BioGRID) [PMID 34244565]; NUP35 (BioGRID) [PMID 34244565]; NUP37 (BioGRID) [PMID 34244565]; NUP43 (BioGRID) [PMID 34244565]; NUP62 (BioGRID) [PMID 34244565]; NUP85 (BioGRID) [PMID 34244565]; NUP88 (BioGRID) [PMID 34244565]; NUP93 (BioGRID) [PMID 34244565]; NUP98 (BioGRID) [PMID 34244565]; NVL (BioGRID) [PMID 34244565]; NXF1 (BioGRID) [PMID 34244565]; ORC3 (BioGRID) [PMID 34244565]; PAK1IP1 (BioGRID) [PMID 34244565]; PALLD (BioGRID) [PMID 24169447]; PARD6A (IntAct/BioGRID) [PMID 26496610]; PARP1 (BioGRID) [PMID 34244565, 34750509]; PARP2 (BioGRID) [PMID 26186194, 33961781].
SIRT6 interacts with PATZ1 (IntAct/BioGRID) [PMID 28514442]; PBRM1 (BioGRID) [PMID 34244565]; PCDH20 (IntAct/BioGRID) [PMID 28514442]; PCDH7 (IntAct/BioGRID) [PMID 28514442]; PCDHGC3 (IntAct/BioGRID) [PMID 28514442]; PCF11 (BioGRID) [PMID 34244565]; PDLIM5 (BioGRID) [PMID 24169447]; PDS5A (BioGRID) [PMID 24169447]; PELP1 (BioGRID) [PMID 34244565]; PEX14 (IntAct/BioGRID) [PMID 28514442]; PHF3 (BioGRID) [PMID 34244565]; PI4K2B (IntAct/BioGRID) [PMID 28514442]; PIAS1 (BioGRID) [PMID 23240041]; PKP2 (BioGRID) [PMID 34244565]; PLOD1 (BioGRID) [PMID 34244565]; PLOD2 (BioGRID) [PMID 34244565]; PLOD3 (BioGRID) [PMID 34244565]; PML (BioGRID) [PMID 34244565]; POLD2 (BioGRID) [PMID 24169447]; POLD3 (BioGRID) [PMID 24169447]; POLR1A (BioGRID) [PMID 34244565]; POLR1B (BioGRID) [PMID 34244565]; POLR2A (BioGRID) [PMID 34244565]; POLR2B (BioGRID) [PMID 34244565]; POLR2C (BioGRID) [PMID 34244565].
SIRT6 interacts with POLR2D (BioGRID) [PMID 34244565]; POLR2G (BioGRID) [PMID 34244565]; POLR2I (BioGRID) [PMID 34244565]; POLR2J (BioGRID) [PMID 34244565]; POLRMT (BioGRID) [PMID 34244565]; POM121 (BioGRID) [PMID 34244565]; POM121C (BioGRID) [PMID 34244565]; POP1 (BioGRID) [PMID 34244565]; PPAN (BioGRID) [PMID 34244565]; PPARG (BioGRID) [PMID 34077730]; PPP2R1B (BioGRID) [PMID 34244565]; PPP4C (BioGRID) [PMID 34244565]; PPP4R2 (BioGRID) [PMID 34244565]; PPP4R3A (BioGRID) [PMID 34244565]; PPP4R3B (BioGRID) [PMID 34244565]; PPP6R3 (BioGRID) [PMID 34244565]; PRAME (IntAct/BioGRID) [PMID 28514442]; PRC1 (BioGRID) [PMID 34244565]; PRKDC (BioGRID) [PMID 20157594, 24169447]; PRMT5 (BioGRID) [PMID 24169447]; PRPF3 (BioGRID) [PMID 34244565]; PRPF6 (BioGRID) [PMID 34244565]; PRPF8 (BioGRID) [PMID 24169447]; PSMC6 (BioGRID) [PMID 24169447]; PSMD2 (IntAct/BioGRID) [PMID 25036637, 31842909].
SIRT6 interacts with PSMG3 (IntAct/BioGRID) [PMID 28514442]; PSMG4 (IntAct/BioGRID) [PMID 28514442]; PTEN (BioGRID) [PMID 29957460]; PTGES3L-AARSD1 (IntAct) [PMID 25036637]; PUM3 (BioGRID) [PMID 34244565]; PWP1 (BioGRID) [PMID 34244565]; PWP2 (BioGRID) [PMID 34244565]; QARS1 (BioGRID) [PMID 34244565]; QRICH1 (BioGRID) [PMID 33961781]; RAD1 (BioGRID) [PMID 26063178]; RAD21 (BioGRID) [PMID 24169447]; RAD50 (BioGRID) [PMID 24169447]; RAD9A (BioGRID) [PMID 26063178]; RAE1 (BioGRID) [PMID 34244565]; RANBP2 (BioGRID) [PMID 34244565]; RARA (BioGRID) [PMID 24169447, 34244565]; RAX (BioGRID) [PMID 33961781]; RBBP4 (BioGRID) [PMID 24169447]; RBBP5 (BioGRID) [PMID 34244565]; RBBP7 (BioGRID) [PMID 24169447]; RBM10 (BioGRID) [PMID 34244565]; RBM14 (IntAct/BioGRID) [PMID 28514442]; RBM27 (BioGRID) [PMID 34244565]; RBM28 (BioGRID) [PMID 34244565]; RBM39 (BioGRID) [PMID 34244565].
SIRT6 interacts with RBM6 (BioGRID) [PMID 34244565]; RELA (IntAct/BioGRID) [PMID 19135889, 23240041]; RFC3 (BioGRID) [PMID 34244565]; RGL3 (BioGRID) [PMID 33961781]; RGPD5 (IntAct/BioGRID) [PMID 28514442]; RGPD6 (IntAct/BioGRID) [PMID 28514442]; RGPD8 (BioGRID) [PMID 33961781]; RICTOR (BioGRID) [PMID 34244565]; RNF20 (BioGRID) [PMID 24169447, 34244565]; RNF40 (BioGRID) [PMID 24169447, 34244565]; RNGTT (BioGRID) [PMID 34244565]; RPA2 (BioGRID) [PMID 34244565]; RPAP2 (BioGRID) [PMID 34244565]; RPL10A (BioGRID) [PMID 34244565]; RPL12 (BioGRID) [PMID 34244565]; RPL17 (BioGRID) [PMID 34244565]; RPL18 (BioGRID) [PMID 34244565]; RPL23A (BioGRID) [PMID 34244565]; RPL3 (BioGRID) [PMID 34244565]; RPL37A (BioGRID) [PMID 34244565]; RPL5 (BioGRID) [PMID 34244565]; RPL8 (BioGRID) [PMID 34244565]; RPL9 (BioGRID) [PMID 34244565]; RPL9P7 (BioGRID) [PMID 34244565]; RPL9P8 (BioGRID) [PMID 34244565].
SIRT6 interacts with RPLP0 (BioGRID) [PMID 34244565]; RPLP2 (BioGRID) [PMID 34244565]; RPP30 (BioGRID) [PMID 34244565]; RPRD1A (BioGRID) [PMID 34244565]; RPRD1B (BioGRID) [PMID 34244565]; RPRD2 (BioGRID) [PMID 34244565]; RPS2 (BioGRID) [PMID 34244565]; RPS23 (BioGRID) [PMID 34244565]; RPS3A (BioGRID) [PMID 34244565]; RPS5 (BioGRID) [PMID 34244565]; RPS6KC1 (BioGRID) [PMID 34244565]; RRBP1 (BioGRID) [PMID 34244565]; RRM2 (BioGRID) [PMID 34244565]; RRM2B (BioGRID) [PMID 34244565]; RRP12 (BioGRID) [PMID 34244565]; RRP1B (BioGRID) [PMID 34244565]; RRP8 (BioGRID) [PMID 34244565]; RRP9 (BioGRID) [PMID 34244565]; RRS1 (BioGRID) [PMID 34244565]; RSL1D1 (BioGRID) [PMID 34244565]; RUVBL1 (BioGRID) [PMID 24169447, 34244565]; RUVBL2 (BioGRID) [PMID 24169447]; S100A8 (BioGRID) [PMID 24169447]; S100A9 (BioGRID) [PMID 24169447]; SAMD11 (IntAct/BioGRID) [PMID 28514442].
SIRT6 interacts with SARNP (BioGRID) [PMID 34244565]; SART3 (BioGRID) [PMID 24169447, 34244565]; SBF1 (BioGRID) [PMID 34244565]; SCRIB (BioGRID) [PMID 34244565]; SDAD1 (BioGRID) [PMID 34244565]; SEC16A (BioGRID) [PMID 34244565]; SEH1L (BioGRID) [PMID 34244565]; SENP1 (IntAct/BioGRID) [PMID 28514442]; SERPINH1 (BioGRID) [PMID 34244565]; SETD1A (BioGRID) [PMID 34244565]; SETD1B (BioGRID) [PMID 34244565]; SETD2 (BioGRID) [PMID 34244565]; SETDB1 (BioGRID) [PMID 34244565]; SGO2 (BioGRID) [PMID 34244565]; SKIC8 (BioGRID) [PMID 34244565]; SKP2 (BioGRID) [PMID 22770219]; SLX4 (BioGRID) [PMID 34244565]; SMARCA2 (BioGRID) [PMID 34244565]; SMARCA4 (BioGRID) [PMID 34244565]; SMARCA5 (BioGRID) [PMID 23240041, 34244565]; SMARCC1 (BioGRID) [PMID 34244565]; SMARCC2 (BioGRID) [PMID 34244565]; SMARCD1 (BioGRID) [PMID 34244565]; SMARCD2 (BioGRID) [PMID 34244565]; SMC1A (BioGRID) [PMID 24169447].
SIRT6 interacts with SMC2 (BioGRID) [PMID 24169447]; SMC3 (BioGRID) [PMID 24169447]; SMC4 (BioGRID) [PMID 24169447]; SMG1 (BioGRID) [PMID 34244565]; SMG8 (BioGRID) [PMID 34244565]; SMG9 (BioGRID) [PMID 34244565]; SMN1 (BioGRID) [PMID 34244565]; SMN2 (BioGRID) [PMID 34244565]; SND1 (BioGRID) [PMID 34244565]; SNRNP200 (BioGRID) [PMID 24169447]; SNRNP70 (BioGRID) [PMID 34244565]; SNU13 (BioGRID) [PMID 34244565]; SNX18 (BioGRID) [PMID 34244565]; SNX9 (BioGRID) [PMID 34244565]; SRCAP (BioGRID) [PMID 34244565]; SRP14 (BioGRID) [PMID 34244565]; SRPK2 (BioGRID) [PMID 34244565]; SRRT (BioGRID) [PMID 34244565]; SSB (BioGRID) [PMID 34244565]; SSRP1 (BioGRID) [PMID 34244565]; STAU1 (BioGRID) [PMID 34244565]; STUB1 (IntAct/BioGRID) [PMID 24043303, 25036637]; SUPT16H (BioGRID) [PMID 34244565]; SUPT5H (BioGRID) [PMID 24169447, 34244565]; SUPT6H (BioGRID) [PMID 34244565].
SIRT6 interacts with SYMPK (BioGRID) [PMID 33961781]; SYNCRIP (BioGRID) [PMID 24169447]; TASOR2 (IntAct/BioGRID) [PMID 28514442]; TBC1D12 (BioGRID) [PMID 34244565]; TBL1XR1 (BioGRID) [PMID 24169447]; TBL3 (BioGRID) [PMID 34244565]; TCOF1 (BioGRID) [PMID 24169447, 34244565]; TCP1 (BioGRID) [PMID 24169447]; TDG (BioGRID) [PMID 23240041]; TEX10 (BioGRID) [PMID 34244565]; THAP12 (BioGRID) [PMID 34244565]; TM9SF4 (IntAct/BioGRID) [PMID 26496610]; TMEM209 (BioGRID) [PMID 34244565]; TONSL (BioGRID) [PMID 33961781]; TOP2A (BioGRID) [PMID 34244565]; TOP2B (BioGRID) [PMID 34244565]; TP53BP1 (BioGRID) [PMID 34244565]; TPX2 (BioGRID) [PMID 34244565]; TRIM25 (BioGRID) [PMID 24169447, 34244565]; TRIM27 (BioGRID) [PMID 33961781]; TRIM28 (BioGRID) [PMID 24169447, 34244565]; TRIP10 (BioGRID) [PMID 34244565]; TRIP12 (BioGRID) [PMID 34244565]; TRIP4 (BioGRID) [PMID 34244565]; TRMT1L (BioGRID) [PMID 34244565].
SIRT6 interacts with TRMT61A (BioGRID) [PMID 34244565]; TROAP (IntAct/BioGRID) [PMID 28514442]; TRRAP (BioGRID) [PMID 34244565]; TSC22D3 (IntAct/BioGRID) [PMID 28514442]; TSPYL2 (BioGRID) [PMID 23240041, 34244565]; TUBA1A (BioGRID) [PMID 24169447]; TUBA4A (IntAct/BioGRID) [PMID 28514442]; TUBB1 (IntAct/BioGRID) [PMID 28514442]; TUBB2A (BioGRID) [PMID 24169447]; TUBB3 (IntAct/BioGRID) [PMID 28514442]; TUBB6 (BioGRID) [PMID 34244565]; TUBB8 (IntAct/BioGRID) [PMID 28514442]; TUT7 (BioGRID) [PMID 34244565]; TXLNA (BioGRID) [PMID 24169447]; UBAP2 (BioGRID) [PMID 34244565]; UBAP2L (BioGRID) [PMID 34244565]; UBE2D1 (IntAct/BioGRID) [PMID 21900206]; UBE3A (BioGRID) [PMID 29217762]; UBR5 (BioGRID) [PMID 24169447, 34244565]; UBTF (BioGRID) [PMID 34244565]; UPF1 (BioGRID) [PMID 34244565]; USP10 (BioGRID) [PMID 24169447, 29698567, 34244565]; USP11 (BioGRID) [PMID 34244565]; USP15 (BioGRID) [PMID 34244565]; USP48 (BioGRID) [PMID 24169447, 33903120, 36607699].
SIRT6 interacts with USP54 (IntAct/BioGRID) [PMID 28514442, 34244565]; USP7 (BioGRID) [PMID 24169447]; USP9X (BioGRID) [PMID 34244565]; UTP25 (BioGRID) [PMID 34244565]; UTP3 (BioGRID) [PMID 34244565]; VIM (IntAct/BioGRID/HPRD) [PMID 16169070, 21900206]; VPS39 (BioGRID) [PMID 34244565]; VPS72 (BioGRID) [PMID 34244565]; WAC (BioGRID) [PMID 24169447]; WAPL (BioGRID) [PMID 24169447, 34244565]; WDCP (BioGRID) [PMID 34244565]; WDHD1 (BioGRID) [PMID 24169447]; WDR3 (BioGRID) [PMID 34244565]; WDR36 (BioGRID) [PMID 34244565]; WDR4 (BioGRID) [PMID 34244565]; WDR6 (BioGRID) [PMID 34244565]; WEE1 (BioGRID) [PMID 34244565]; WIZ (IntAct/BioGRID) [PMID 28514442]; WRNIP1 (BioGRID) [PMID 34244565]; XPC (BioGRID) [PMID 26186194, 33961781]; XRCC5 (BioGRID) [PMID 20157594, 34244565]; XRCC6 (BioGRID) [PMID 20157594]; XRN2 (BioGRID) [PMID 34244565]; YLPM1 (BioGRID) [PMID 34244565]; YTHDC2 (BioGRID) [PMID 34244565].
SIRT6 interacts with YWHAQ (BioGRID) [PMID 34244565]; ZBTB1 (BioGRID) [PMID 34244565]; ZBTB10 (BioGRID) [PMID 34244565]; ZBTB11 (BioGRID) [PMID 34244565]; ZC3HAV1 (BioGRID) [PMID 34244565]; ZDBF2 (IntAct/BioGRID) [PMID 28514442]; ZFC3H1 (BioGRID) [PMID 34244565]; ZNF195 (BioGRID) [PMID 33961781]; ZNF318 (IntAct/BioGRID) [PMID 28514442, 34244565]; ZNF592 (BioGRID) [PMID 34244565]; ZNF644 (IntAct/BioGRID) [PMID 28514442]; ZNF687 (BioGRID) [PMID 34244565]; ZNF83 (BioGRID) [PMID 34750509]; ZNF865 (IntAct/BioGRID) [PMID 28514442]; ZNG1A (IntAct/BioGRID) [PMID 28514442]; ZRANB1 (BioGRID) [PMID 35944360].